Gene set: flt4
Species: Homo sapiens
Database: Harmonizome dataset GeneRIF Biological Term Annotations
Description: fms-related tyrosine kinase 4. This gene encodes a tyrosine kinase receptor for vascular endothelial growth factors C and D. The protein is thought to be involved in lymphangiogenesis and maintenance of the lymphatic endothelium. Mutations in this gene cause hereditary lymphedema type IA. [provided by RefSeq, Jul 2008] (NCBI Entrez Gene Database, 2324)
Set type: biological term
Association: gene-biological term associations from literature-supported statements describing functions of genes
Measurement: association by literature curation

Genes (7):
VEGFC, MYC, KDR, FLT4, VEGFD, CD40, RET
